# GO0014044 schwann cell development

Organism: Mus musculus
Source: miEAA, miRWalk GO mature

microRNAs (15):
mmu-miR-301b-3p mmu-miR-223-3p mmu-miR-758-3p mmu-miR-15a-5p mmu-miR-30e-5p mmu-miR-324-3p mmu-miR-9-5p mmu-miR-103-3p mmu-miR-541-5p mmu-miR-137-3p mmu-miR-17-5p mmu-miR-34b-5p mmu-miR-128-3p mmu-miR-149-5p mmu-miR-24-3p
